Organism: Saccharomyces cerevisiae S288C
Source: Alliance of Genome Resources disease annotations
Evidence codes: IEA electronic annotation

Associated genes (1):
- DCK1 (guanine nucleotide exchange factor DCK1): implicated via orthology, IEA based on DOCK2 (Hsa)

Disease: immunodeficiency 40
A combined T cell and B cell immunodeficiency characterized by reduced T-cell number and function, with variable defects in B-cell and NK-cell function resulting in onset in early childhood of invasive bacterial and viral infections that has material basis in homozygous or compound heterozygous mutation in the DOCK2 gene on chromosome 5q35.1.
Identifier: DOID:0111951
Synonyms: DOCK2 deficiency; IMD40
Parent terms: is a autosomal recessive disease; is a combined T cell and B cell immunodeficiency
